# embryonic axis specification

Organism: Danio rerio
Source: Gene Ontology annotations
Aspect: biological process
Evidence codes: IDA direct assay; IGI genetic interaction; IMP mutant phenotype

The establishment, maintenance and elaboration of a pattern along a line or a point in an embryo.

Genes annotated directly (5):
- lbx2 (ladybird homeobox 2): involved in, IMP PMID:25371059
- wnt8a (wingless-type MMTV integration site family, member 8a): involved in, IMP PMID:25371059
- ctnnb1 (catenin beta 1): acts upstream of or within, IMP PMID:8562427
- hwa (huluwa): involved in, IDA PMID:30467143
- adnpb (activity dependent neuroprotector homeobox b): involved in, IGI with adnpa PMID:32533114

Further genes annotated to more specific terms (18):
adar, buc, cactin, dctn2, foxh1, pld6, pum1, rap1b, ripply1, ripply2, stk31, tdrd1, tdrd15, tdrd5, tdrd6a, tdrd6b, tdrd7a, tdrd7b

Identifier: GO:0000578
Parent terms: is a axis specification; is a embryonic pattern specification
Child terms with annotated genes: anterior/posterior axis specification, embryo (14); somite rostral/caudal axis specification (4)
